PMC10031116__F6
Homo sapiens, Harmonizome dataset PFOCR Pathway Figure Associations 2024

Extracellular matrix stiffness—The central cue for skin fibrosis (Pathway Figure Optical Character Recognition, )

Study: PMC10031116
Link: https://pfocr.wikipathways.org/figures/PMC10031116__F6.html
Set type: pathway
Association: protein-pathway associations extracted from figures in published literature
Measurement: association by literature curation

Genes (10):
- SMAD3 (SMAD family member 3)
- TRAF4 (TNF receptor associated factor 4)
- TRAF6 (TNF receptor associated factor 6)
- SMAD7 (SMAD family member 7)
- RHOA (ras homolog family member A)
- SMAD4 (SMAD family member 4)
- TGFBR3 (transforming growth factor beta receptor 3)
- SMAD6 (SMAD family member 6)
- CDC42 (cell division cycle 42)
- SMAD2 (SMAD family member 2)
